# GOBP_EXTERNAL_ENCAPSULATING_STRUCTURE_ORGANIZATION

Organism: Homo sapiens
Source: MSigDB 2026.2.Hs, GO biological process

external encapsulating structure organization

Members (283):
HPN, SMOC2, COL6A5, FURIN, TMPRSS6, CFLAR, LTBP4, MMP9, LAMB2, RUNX1, MARCO, MIR195, SLC2A10, COL22A1, ADAMTS3, CMA1, MIA, DDR1, NDRG4, MANSC4, TGFBR3, FGFR4, PLG, ADAMTS1, KLK4,
SMOC1, CTSV, HPSE, ADAMTS19, MMP1, EXOC8, LOXL2, MPV17, GFOD2, COL4A6, SPINK5, COL11A1, PAPLN, DPT, FMOD, GAS6, MIR205, SLC39A8, CYP1B1, ABL1, MMP20, COL4A1, SERPINH1, PPARG, ZNF469,
POSTN, ADAMTSL3, SMAD4, RB1, GPM6B, RECK, TPSAB1, MMP15, MIR24-1, QSOX2, AXIN2, TGFBR1, CST3, ADAMTS2, MMP28, PLAU, AGT, COL18A1, NOXO1, NID2, MIR92A1, FBN1, GDPD2, BMP2, TIMP3,
LUM, PLOD2, LAMA1, PHLDB1, TLL1, SCX, ADAMTSL4, TLL2, POPDC1, COL4A5, COLQ, COL14A1, PRSS1, FLRT2, MATN2, PHLDB2, LOXL1, TGFB1, COL8A2, FLOT1, EMILIN1, COL27A1, HRNR, MMP26, PLAUR,
DAG1, RAMP2, PRICKLE1, COLGALT2, PLOD1, GREM1, MMP23B, OPTC, ADAMTS14, COL8A1, MMP7, ADAMTS12, OTOL1, COL5A3, CTSK, KIF9, PXDN, SMAD3, FAP, COL2A1, LOXL4, MIR29C, ELANE, STAT3, COL12A1,
CTSG, MMP12, MMP3, MMP19, PDPN, CREB3L1, SERPINF2, NID1, NPHS1, ENG, COL19A1, ADAM8, MMP8, RIC1, COL23A1, IL6, ELN, MYH11, QSOX1, THSD4, MATN1, MIR29B1, TGFBI, TNXB, MMP10,
NOTCH1, ADAMTS9, COL9A3, MIR27B, MELTF, FSCN1, MIR9-1, COL9A1, NPNT, IER3IP1, TNFRSF1A, LAMB1, ADAM10, ITGA2, COL5A2, SPOCK2, SULF1, ADAMTS17, HAS1, ADTRP, COL3A1, COL15A1, COL1A2, RGCC, COL24A1,
MMP27, WASHC1, LOXL3, CTSS, LAMA2, KLK7, EFEMP2, APLP1, ANGPTL7, FBLN1, COL17A1, NF1, MIR19A, ADAMTS18, ECM2, MFAP4, TIE1, COMP, HAS2, ITGB1, PLOD3, COLEC12, COL7A1, SULF2, KLK5,
COL13A1, COL4A4, CCDC80, ADAMTSL5, MIR145, ADAMTS16, HAS3, CARMIL2, ADAMTS15, MYO1E, COL5A1, ADAMTS8, ADAMTS6, VIT, TNFRSF1B, PRSS2, AEBP1, MIR18A, MIR19B1, LOX, MMP17, MMP14, COL10A1, FBLN5, CRTAP,
MMP16, COL16A1, ADAM15, ADAMTS5, MMP24, CLASP1, DDR2, WT1, NDNF, IBSP, COL28A1, NTN4, COL1A1, HMCN1, ADAMTSL2, LRP1, MATN4, ADAMTS7, P3H4, FERMT1, COLGALT1, MMP25, BMP1, ATP7A, COL9A2,
ADAMTS13, COL4A2, SH3PXD2B, ADAMTS20, MMP21, MATN3, MMP11, TGFB2, PRDM5, MIR483, MIR98, DPP4, HPSE2, CLASP2, MMP13, MIR21, TGM1, COL6A6, APP, COL11A2, MMP2, CHADL, LAMC1, COL4A3, CCN3,
ADAMTS4, ADAMTS10, ST7, DMP1, ADAMTSL1, SPINT1, P4HA1, TGM2

Exact source: GO:0045229
